Compound: Telithromycin
Species: Homo sapiens
Database: DSigDB
Evidence: approved drug, PubChem bioassay activity

Targets (3):
- AR (androgen receptor): Potency 16.9301 uM; Ratio Potency (uM) 18.2807 uM
- KCNH2 (potassium voltage-gated channel subfamily H member 2): IC50 40.0 uM
- TDP1 (tyrosyl-DNA phosphodiesterase 1): Potency 2.1136 uM; Potency 2.3715 uM
